# mmu-miR-3083b-3p

Organism: Mus musculus
Source: DIANA-TarBase v9

Targets supported by HITS-CLIP (8):
- Chd7 (chromodomain helicase DNA binding protein 7)
- M6pr (mannose-6-phosphate receptor, cation dependent)
- Prrc2c (proline-rich coiled-coil 2C)
- Fat1 (FAT atypical cadherin 1)
- Sertad2 (SERTA domain containing 2)
- Appbp2 (amyloid beta precursor protein binding protein 2)
- Cdc42bpg (CDC42 binding protein kinase gamma)
- Uqcrc1 (ubiquinol-cytochrome c reductase core protein 1)
